Organism: Xenopus tropicalis
Source: Gene Ontology annotations
Aspect: molecular function
Evidence codes: IBA biological aspect of ancestor; IEA electronic annotation

Genes annotated directly (1):
- nadsyn1 (NAD synthetase 1): enables, IEA; IBA

GO term: NAD+ synthase (glutamine-hydrolyzing) activity
Catalysis of the reaction: deamido-NAD+ + L-glutamine + ATP + H2O = L-glutamate + AMP + diphosphate + NAD+ + H+.
Identifier: GO:0003952
Synonyms: NAD synthase (glutamine-hydrolyzing) activity
Parent terms: is a carbon-nitrogen ligase activity, with glutamine as amido-N-donor
